# personality disorder

Organism: Homo sapiens
Source: Rat Genome Database disease ontology annotations
Evidence codes: EXP inferred from experiment; IAGP association of genotype and phenotype

A disease of mental health that involve long-term patterns of thoughts and behaviors that cause serious problems with relationships and work.

Genes annotated directly (4):
- AARS2 (alanyl-tRNA synthetase 2, mitochondrial): IAGP from ClinVar PMID:25741868
- FRMPD4 (FERM and PDZ domain containing 4): IAGP from ClinVar
- OXTR (oxytocin receptor): susceptibility, IAGP PMID:22421562
- SLC6A4 (solute carrier family 6 member 4): EXP from CTD PMID:17000009

Further genes annotated to more specific terms (11):
ABCB1, AGER, CACNG8, CHRNB3, COL1A2, DRD4, HTR1B, MAOA, MSTO1, PIK3CA, TPH1

Identifier: DOID:1510
Synonyms: As If Personality; character disorder; Impulse Ridden Personality; Inadequate Personality; personality disorders
Parent terms: is a disease of mental health
Child terms with annotated genes: schizotypal personality disorder (1); borderline personality disorder (4); antisocial personality disorder (5); Novelty Seeking Personality Trait (2)
